# regulation of gastrulation

Organism: Homo sapiens
Source: Harmonizome dataset GO Biological Process Annotations 2025
Set type: biological process
Association: gene-biological process associations from curated gene annotations
Measurement: association by literature curation

Any process that modulates the rate or extent of gastrulation. Gastrulation is the complex and coordinated series of cellular movements that occurs at the end of cleavage during embryonic development of most animals. (Gene Ontology, GO_0010470)

Genes (14):
FOXA2, CLASP2, TENM4, SCX, DAG1, CLASP1, OSR1, RACK1, PHLDB1, PHLDB2, CRB2, LHX1, POGLUT1, OTX2

Link: http://amigo.geneontology.org/amigo/term/GO:0010470
